Organism: Mus musculus (genes given as human orthologs)
Source: Harmonizome dataset ChEA Transcription Factor Binding Site Profiles
Set type: transcription factor binding site profile
Association: gene-transcription factor binding site profile associations from low-throughput or high-throughput transcription factor functional studies
Measurement: association by data aggregation

Genes (742):
A2M, ABCB6, ABCC5, ABCD4, ABCG1, ABCG2, ABHD11, ACKR3, ACOT1, ACP6, ADAM19, ADCY4, ADIPOR1, ADIPOR2, ADPGK, AFAP1, AFF4, AGTRAP, AKAP19, ALPL, AMOTL2, ANKLE2, ANKMY2, ANKRD10, ANKRD37,
ANKRD52, ANKRD6, ANP32A, ANXA11, AOX1, AP2M1, APOA2, APOBEC1, APOC1, ARC, ARHGAP12, ARHGAP28, ARHGAP45, ARL2, ARL6IP5, ARMCX1, ARNT, ARSA, ASXL1, ATF7IP, ATG14, ATP1B1, ATP5IF1, B4GALT6, BAIAP2,
BBS5, BCL2A1, BGLAP, BLVRA, BMF, BMP4, BRCA1, BRF1, BRK1, BRWD1, BSDC1, BTF3L4, BTN2A2, C18ORF21, C9orf152, CA3, CABLES2, CACNA2D1, CACYBP, CALB2, CALCOCO2, CAMK1G, CAMK2N1, CARD19, CASP3,
CASQ2, CBX1, CBX3, CBX7, CCDC150, CCDC28A, CCDC38, CCDC60, CCKAR, CCL1, CCN1, CCN2, CCP110, CCR6, CD24, CD38, CDCA3, CDH24, CDK5R2, CDK5RAP1, CDKN1B, CDX1, CDX4, CENPL, CERKL,
CFAP100, CFC1, CHD9, CHML, CIPC, CITED2, CKAP2L, CKB, CLDN6, CLPB, CMKLR2, CMTM1, CNOT10, CNPPD1, COBL, COL4A2, COPS4, COQ5, CPNE2, CPSF4L, CPT1A, CRIP2, CRIPTO, CRISPLD2, CSRP1,
CST3, CTNNB1, CXCL12, CYB5R5, CYP39A1, DAB1, DALRD3, DARS2, DBF4, DCUN1D3, DDAH1, DDX56, DENND2C, DIDO1, DKK1, DKK3, DLL1, DLL4, DMTF1, DNAH14, DNAI7, DNAJB1, DNAJC8, DPF3, DPPA3,
DPYS, DPYSL4, DST, DUS1L, DUSP1, DYNLL1, DYRK3, EBF3, ECHDC2, EDN1, EDN2, EEF2K, EEIG1, EHD1, EIF1, ELMO1, EMC8, ENAH, ENC1, ENO1, ENPP3, EPC2, EPHA4, EPHB3, EPHX2,
EPHX3, ERICH3, ESRP1, ETAA1, ETFRF1, ETV1, ETV4, ETV5, EVX1, EYA1, FABP1, FAM161A, FAM162A, FAM91A1, FANCD2OS, FASN, FBXL19, FBXO15, FBXO27, FEM1A, FEM1C, FGF4, FGFR2, FLCN, FLRT3,
FN1, FNDC11, FOS, FOXB1, FOXD3, FOXRED2, FRS2, FUBP3, FUNDC1, G2E3, GAD2, GADD45G, GALR2, GATD1, GBX2, GDF3, GFRA1, GGA2, GID8, GJA1, GJB3, GNA13, GNA14, GPA33, GPC4,
GPR19, GPRC5A, GRAP2, GRSF1, GSC, GSTA4, GSTM2, GSX2, GTF2I, H1-5, H2AC11, H2AC25, H2AX, H2BC17, H2BC26, H3-3B, H3C11, HCK, HDAC4, HESX1, HEXB, HEXIM2, HHIP, HIP1R, HIRA,
HK3, HMGCR, HMMR, HNRNPA2B1, HNRNPDL, HNRNPL, HNRNPU, HOPX, HOXB1, HOXB13, HS3ST3B1, HS6ST1, HS6ST2, HSDL2, HSP90AB1, HSPA9, ID1, IDUA, IFFO2, IFITM1, IFITM2, IGFBP2, IL10, IL17RD, IL6ST,
IMPACT, INAVA, INSM1, IP6K1, IRAK3, ISLR2, IST1, ITGA1, ITGB3BP, ITPK1, IVD, JAG1, JAK3, JARID2, JUP, KAT7, KCNN2, KIF18A, KIFC3, KIT, KLF2, KLF9, KLHL2, KLHL21, KLHL5,
KYAT1, KYAT3, LAMA1, LAPTM4A, LDHB, LDLRAD4, LEFTY1, LEFTY2, LIPH, LMBRD2, LMO4, LNPEP, LPAR6, LPP, LRIG3, LRPAP1, LRRC15, LRRC2, LRRC34, LRRC40, LRRN2, LRRTM3, LURAP1L, LY6E, LY6G6C,
LY75, LYRM1, MACO1, MACROH2A2, MAGEH1, MAN1A1, MAP10, MAP1B, MAPK4, MATCAP1, MAX, MBTPS2, MCL1, MCTS1, MESD, METTL15, MIX23, MLLT10, MLLT11, MLLT6, MMACHC, MME, MNT, MOB4, MOBP,
MPIG6B, MPND, MPZL1, MRAS, MRPL37, MRPL40, MRPS23, MSC, MSH6, MSLN, MSX2, MTCL3, MTF2, MTMR12, MTSS1, MTUS1, MUC1, MYBL2, MYBPH, MYCN, MZF1, NABP1, NANOG, NBR1, NCK2,
NDC1, NDUFAF3, NDUFB3, NEFL, NEUROG1, NFATC3, NFE2L2, NFKBIA, NHLH1, NID2, NIF3L1, NINJ1, NKAIN4, NKIRAS2, NKX2-2, NODAL, NOLC1, NOTCH1, NOTCH4, NQO1, NR0B1, NR2C2AP, NRARP, NRP2, NRSN1,
NT5C2, NTN1, NTRK2, NUFIP2, NUMA1, NUMBL, NUP35, NXPH3, OGT, OLFML2A, OLIG2, OLIG3, ONECUT1, OSR2, OTOP1, OTUD7B, OTX2, PAQR8, PARP6, PAX6, PAX7, PAX9, PBK, PBXIP1, PCCB,
PCDH8, PCDHGA1, PCDHGA10, PCDHGB7, PCYOX1L, PDCL3, PDE12, PDE6A, PDE8A, PDGFA, PDGFC, PDIA5, PDLIM1, PDPK1, PDPN, PDZD7, PEF1, PER2, PGAP6, PHACTR1, PHC1, PHF11, PHOSPHO2, PHTF2, PIN4,
PIP5K1B, PIPOX, PKIA, PKN2, PLA2G15, PLEKHA1, PLEKHA7, PLIN3, PLLP, PLPP3, PLSCR1, PLXDC1, PMPCB, PNRC2, PORCN, POU5F1, PPDPF, PPHLN1, PPIL2, PPIL3, PPM1B, PPP1R15B, PRCC, PRIM2, PRIMPOL,
PRMT8, PRPS1, PRR11, PSEN2, PSMB3, PTCH1, PTF1A, PTGES2, PTGFRN, PTMA, RAB20, RAB34, RAB4B, RAF1, RARG, RAX, RBBP5, RBBP7, RBM14, RBM4B, RCAN1, RCN1, RDX, REEP3, RELL1,
REN, REST, RFX4, RGS16, RGS20, RHBDD2, RHOA, RHOB, RHOF, RIC8B, RIF1, RIPK3, RLIM, RMND5B, RNASE4, RND2, RNF10, RNF182, RNF25, ROR1, RPL23A, RPL31, RPL37A, RPP40, RPRM,
RPS10, RTN3, RYBP, SALL4, SAMM50, SAMTOR, SCARB2, SCD5, SCGB3A1, SCRT1, SDCCAG8, SDHB, SEMA4G, SEMA6C, SERINC5, SERTAD2, SESN2, SESN3, SEZ6, SFRP1, SFTPD, SFXN1, SHF, SHKBP1, SHROOM3,
SIRPA, SIX2, SKA2, SKIDA1, SLC13A2, SLC15A1, SLC16A6, SLC20A1, SLC25A1, SLC25A27, SLC25A36, SLC25A40, SLC25A51, SLC26A2, SLC26A9, SLC27A2, SLC38A2, SLC39A14, SLC3A2, SLC46A3, SLC68A1, SLC6A1, SLC6A15, SLC7A3, SLC9A2,
SLCO5A1, SLIT2, SMAD6, SMARCAL1, SMG7, SMS, SNX10, SOCS3, SOCS7, SORBS1, SOX13, SOX2, SP3, SPARC, SPARCL1, SPATS1, SPIC, SPINK1, SPP1, SPRED1, SPRED2, SPRY2, SPRY4, SRC, SRMS,
SRRM4, SRSF7, ST8SIA1, STAG1, STAP2, STAT5A, STK36, STK38, STK40, STMN1, STMN2, SULF1, SULF2, SUSD2, SUSD6, SYPL2, TACC2, TAF15, TAGLN3, TBC1D13, TBC1D9, TBL1XR1, TBX20, TBX3, TBXAS1,
TBXT, TCEA1, TCEA3, TCF7, TCL1A, TECTA, TENM4, TEX264, TFAP2A, TFAP2C, TFCP2L1, TFPI, THAP2, THBS2, THNSL2, THOC6, TIAL1, TIAM1, TICRR, TIGAR, TJP2, TLNRD1, TLR3, TM7SF2, TMBIM4,
TMED4, TMEFF1, TMEM131, TMEM177, TMEM218, TMEM253, TMEM40, TMEM60, TMOD3, TNFRSF12A, TNPO1, TOMM40L, TP53BP1, TP53INP1, TPD52, TPM4, TRIB3, TRIM25, TRIM34, TRIM36, TRIM8, TRMT61A, TSPAN15, TSPAN9, TSSK3,
TUBB2B, TUBB3, TWSG1, TXLNG, TXNDC12, UBA3, UBALD2, UBB, UBL3, UCK2, UFM1, UGDH, UHRF2, UNC13A, UNK, UPP1, USP48, USP5, VANGL2, VAT1, VAV2, VDAC1, VEGFC, VIM, VPS72,
VTA1, VWA3A, WASF3, WASHC3, WNT8A, WRAP53, WSB1, XPO1, XRN2, YTHDF1, YWHAG, ZBTB35, ZBTB40, ZC3HAV1, ZCCHC18, ZCRB1, ZDHHC14, ZFC3H1, ZFP36L1, ZFP57, ZFP64, ZIC2, ZIC5, ZNF146, ZNF148,
ZNF184, ZNF205, ZNF263, ZNF280C, ZNF428, ZNF48, ZNF585A, ZNF616, ZNF689, ZNF704, ZNF799, ZSCAN10, ZSCAN2, ZSWIM1, ZSWIM4, ZW10, ZWINT

Set: SOX2-18358816-MESC-mouse
Study: PMID:18358816
